Organism: Homo sapiens
Source: GTRD 20.06 (part 16 of 17)
Method: at least one ChIP-seq meta-cluster of the factor in the promoter, -1000 to +100 bp from the transcription start site

Bound genes, continued:
SAPCD2P2, SAPCD2P4, SAR1A, SAR1B, SARAF, SARDH, SARM1, SARNP, SARS1, SARS2, SART1, SART3, SASH1, SASH3, SASS6, SAT1, SAT1-DT, SAT2, SATB1, SATB2, SATB2-AS1, SAV1, SAXO1, SAXO2, SAXO3,
SAXO4, SAXO5, SAXO6, SAYSD1, SBDS, SBDSP1, SBF1, SBF1P1, SBF1P2, SBF2, SBF2-AS1, SBK1, SBK2, SBNO1, SBNO1-AS1, SBNO2, SBSN, SBSPON, SC5D, SCAANT1, SCAF1, SCAF11, SCAF4, SCAF8, SCAI,
SCAMP1, SCAMP1-AS1, SCAMP2, SCAMP3, SCAMP4, SCAMP5, SCAND1, SCAND3, SCAND3-AS1, SCAND3P1, SCAP, SCAPER, SCARA3, SCARA5, SCARB1, SCARB2, SCARF1, SCARF2, SCARNA1, SCARNA10, SCARNA11, SCARNA12, SCARNA13, SCARNA16, SCARNA17,
SCARNA18, SCARNA18B, SCARNA2, SCARNA20, SCARNA21B, SCARNA22, SCARNA23, SCARNA3, SCARNA4, SCARNA7, SCARNA8, SCART1, SCAT1, SCAT2, SCAT8, SCCPDH, SCD, SCD5, SCDAL, SCEL, SCEL-AS1, SCFD1, SCFD2, SCG2, SCG3,
SCG5, SCG5-AS1, SCGB1A1, SCGB1C2, SCGB1D1, SCGB1D2, SCGB1D4, SCGB2A1, SCGB2A2, SCGB2B2, SCGB3A1, SCGB3A2, SCGN, SCHIP1, SCHLAP1, SCIMP, SCIN, SCIRT, SCLT1, SCLY, SCMH1, SCMH1-DT, SCML1, SCML2, SCML2P1,
SCML4, SCN10A, SCN11A, SCN1A, SCN1B, SCN2A, SCN2B, SCN3A, SCN3B, SCN4A, SCN4B, SCN5A, SCN7A, SCN8A, SCN9A, SCNN1A, SCNN1B, SCNN1D, SCNN1G, SCO1, SCO2, SCOC, SCP2, SCPEP1, SCPPPQ1,
SCRG1, SCRIB, SCRN1, SCRN2, SCRN3, SCRT1, SCRT2, SCT, SCTR, SCTR-AS1, SCUBE1, SCUBE2, SCUBE3, SCX, SCYL1, SCYL2, SCYL2P1, SCYL3, SDAD1, SDAD1P1, SDAD1P3, SDC1, SDC2, SDC3, SDC4,
SDCBP, SDCBP2, SDCBP2-AS1, SDCCAG8, SDE2, SDF2, SDF2L1, SDF4, SDHA, SDHAF1, SDHAF2, SDHAF3, SDHAF4, SDHAP1, SDHAP2, SDHAP3, SDHAP4, SDHB, SDHC, SDHD, SDK1, SDK1-AS1, SDK2, SDK2-AS1, SDR16C5,
SDR16C6P, SDR39U1, SDR42E1, SDR42E1P2, SDR42E1P5, SDR9C7, SDS, SDSL, SEC11A, SEC11C, SEC13, SEC14L1, SEC14L2, SEC14L3, SEC14L5, SEC14L6, SEC16A, SEC1P, SEC22A, SEC22B, SEC22C, SEC23A, SEC23A-AS1, SEC23B, SEC23IP,
SEC24A, SEC24B, SEC24B-AS1, SEC24C, SEC24D, SEC31A, SEC31B, SEC61A1, SEC61A2, SEC61B, SEC61G, SEC61G-DT, SEC62, SEC63, SEC63P2, SECISBP2, SECISBP2L, SECTM1, SEH1L, SEL1L, SEL1L2, SEL1L3, SELE, SELENBP1, SELENOF,
SELENOH, SELENOI, SELENOK, SELENOM, SELENON, SELENOO, SELENOOLP, SELENOP, SELENOS, SELENOT, SELENOTP2, SELENOV, SELENOW, SELL, SELP, SELPLG, SEM1, SEMA3A, SEMA3B, SEMA3C, SEMA3D, SEMA3E, SEMA3F, SEMA3F-AS1, SEMA3G,
SEMA4A, SEMA4B, SEMA4C, SEMA4D, SEMA4F, SEMA4G, SEMA5A, SEMA5B, SEMA6A, SEMA6A-AS1, SEMA6A-AS2, SEMA6B, SEMA6C, SEMA6D, SEMA7A, SEMG1, SEMG2, SENCR, SENP1, SENP2, SENP3, SENP5, SENP6, SENP7, SENP8,
SEPHS1, SEPHS1P6, SEPHS2, SEPSECS, SEPTIN1, SEPTIN10, SEPTIN11, SEPTIN12, SEPTIN14, SEPTIN2, SEPTIN3, SEPTIN4, SEPTIN4-AS1, SEPTIN5, SEPTIN6, SEPTIN7, SEPTIN7-DT, SEPTIN7P1, SEPTIN7P10, SEPTIN7P11, SEPTIN7P12, SEPTIN7P13, SEPTIN7P2, SEPTIN7P3, SEPTIN7P6,
SEPTIN7P8, SEPTIN7P9, SEPTIN8, SEPTIN9, SEPTIN9-DT, SERAC1, SERBP1, SERF2, SERGEF, SERHL, SERHL2, SERINC1, SERINC2, SERINC3, SERINC4, SERINC5, SERP1, SERP2, SERPINA1, SERPINA10, SERPINA11, SERPINA12, SERPINA13P, SERPINA3, SERPINA4,
SERPINA5, SERPINA6, SERPINA7, SERPINA9, SERPINB1, SERPINB10, SERPINB11, SERPINB13, SERPINB2, SERPINB5, SERPINB6, SERPINB7, SERPINB8, SERPINB9, SERPINC1, SERPIND1, SERPINE1, SERPINE2, SERPINE3, SERPINF1, SERPINF2, SERPING1, SERPINH1, SERPINI1, SERPINI2,
SERTAD1, SERTAD2, SERTAD3, SERTAD3-AS1, SERTAD4, SERTM1, SESN1, SESN2, SESN3, SESTD1, SET, SETBP1, SETBP1-DT, SETD1A, SETD1B, SETD2, SETD3, SETD4, SETD5, SETD6, SETD9, SETDB1, SETDB2, SETMAR, SETP11,
SETP6, SETX, SEZ6, SEZ6L, SEZ6L2, SF1, SF3A1, SF3A2, SF3A2P1, SF3A3, SF3B1, SF3B2, SF3B3, SF3B4, SF3B5, SF3B6, SFI1, SFMBT1, SFMBT2, SFN, SFPQ, SFR1, SFRP1, SFRP2, SFRP4,
SFSWAP, SFT2D1, SFT2D2, SFT2D3, SFTA1P, SFTA2, SFTA3, SFTPA1, SFTPA2, SFTPB, SFTPC, SFTPD, SFXN1, SFXN2, SFXN3, SFXN4, SFXN4P1, SFXN5, SGCA, SGCB, SGCD, SGCE, SGCG, SGCZ, SGF29,
SGIP1, SGK1, SGK2, SGK3, SGMS1, SGMS2, SGO1, SGO2, SGPL1, SGPP1, SGPP2, SGSH, SGSM1, SGSM2, SGSM3, SGTA, SGTB, SH2B1, SH2B2, SH2B3, SH2D1A, SH2D1B, SH2D2A, SH2D3A, SH2D3C,
SH2D4A, SH2D4B, SH2D5, SH2D6, SH2D7, SH3BGR, SH3BGRL, SH3BGRL2, SH3BGRL3, SH3BP1, SH3BP2, SH3BP4, SH3BP5, SH3BP5-AS1, SH3BP5L, SH3D19, SH3GL1, SH3GL2, SH3GL3, SH3GLB1, SH3GLB2, SH3KBP1, SH3PXD2A, SH3PXD2A-AS1, SH3PXD2B,
SH3RF1, SH3RF2, SH3RF3, SH3TC1, SH3TC2, SH3TC2-DT, SH3YL1, SHANK1, SHANK2, SHANK2-AS1, SHARPIN, SHB, SHBG, SHC1, SHC2, SHC3, SHC4, SHCBP1, SHCBP1L, SHD, SHE, SHF, SHFL, SHH, SHISA2,
SHISA3, SHISA4, SHISA5, SHISA6, SHISA7, SHISA8, SHISA9, SHISAL2A, SHISAL2B, SHKBP1, SHLD1, SHLD2, SHLD2P3, SHLD3, SHMT1, SHMT2, SHOC1, SHOC2, SHOX2, SHPK, SHPRH, SHQ1, SHROOM1, SHROOM2, SHROOM3,
SHROOM4, SHTN1, SI, SIAE, SIAH1, SIAH2, SIDT1, SIDT2, SIGIRR, SIGLEC1, SIGLEC11, SIGLEC12, SIGLEC15, SIGLEC17P, SIGLEC7, SIGLEC8, SIGLEC9, SIGLECL1, SIGMAR1, SIK2, SIK3, SIKE1, SIL1, SIM1, SIM2,
SIMC1, SIN3A, SIN3B, SINHCAF, SINHCAFP3, SIPA1, SIPA1L1, SIPA1L1-AS1, SIPA1L2, SIPA1L3, SIRAL1, SIRAL2, SIRLNT, SIRPA, SIRPB1, SIRPB2, SIRPG, SIRPG-AS1, SIRT1, SIRT2, SIRT3, SIRT4, SIRT5, SIRT6, SIRT7,
SIVA1, SIX1, SIX2, SIX3, SIX3-AS1, SIX4, SIX5, SIX6, SKA1, SKA2, SKA3, SKAP1, SKAP1-AS2, SKAP2, SKI, SKIC2, SKIC3, SKIC8, SKIDA1, SKIL, SKOR1, SKOR1-AS1, SKOR2, SKP1, SKP1P4,
SKP1P5, SKP2, SLA, SLAIN1, SLAIN2, SLAMF1, SLAMF7, SLAMF8, SLBP, SLC10A1, SLC10A2, SLC10A3, SLC10A5, SLC10A5P1, SLC10A6, SLC10A7, SLC11A1, SLC11A2, SLC12A1, SLC12A2, SLC12A2-DT, SLC12A3, SLC12A4, SLC12A5, SLC12A5-AS1,
SLC12A6, SLC12A7, SLC12A8, SLC12A9, SLC12A9-AS1, SLC13A1, SLC13A2, SLC13A3, SLC13A4, SLC13A5, SLC14A1, SLC14A2, SLC15A1, SLC15A2, SLC15A3, SLC15A4, SLC15A5, SLC16A1, SLC16A10, SLC16A11, SLC16A12, SLC16A12-AS1, SLC16A13, SLC16A14, SLC16A1P1,
SLC16A2, SLC16A3, SLC16A4, SLC16A5, SLC16A6, SLC16A7, SLC16A9, SLC17A1, SLC17A2, SLC17A3, SLC17A4, SLC17A5, SLC17A6, SLC17A7, SLC17A8, SLC17A9, SLC18A1, SLC18A2, SLC18A2-AS1, SLC18A3, SLC18B1, SLC19A1, SLC19A2, SLC19A3, SLC1A1,
SLC1A2, SLC1A2-AS1, SLC1A2-AS2, SLC1A3, SLC1A3-AS1, SLC1A4, SLC1A5, SLC1A6, SLC1A7, SLC20A1, SLC20A2, SLC22A1, SLC22A10, SLC22A11, SLC22A12, SLC22A13, SLC22A14, SLC22A15, SLC22A16, SLC22A17, SLC22A2, SLC22A20P, SLC22A23, SLC22A24, SLC22A25,
SLC22A3, SLC22A31, SLC22A4, SLC22A5, SLC22A6, SLC22A7, SLC22A8, SLC22A9, SLC23A1, SLC23A2, SLC24A1, SLC24A2, SLC24A3, SLC24A3-AS1, SLC24A4, SLC24A5, SLC25A1, SLC25A10, SLC25A11, SLC25A12, SLC25A13, SLC25A14, SLC25A15, SLC25A16, SLC25A17,
SLC25A18, SLC25A18P1, SLC25A19, SLC25A1P5, SLC25A2, SLC25A20, SLC25A21, SLC25A21-AS1, SLC25A22, SLC25A23, SLC25A24, SLC25A25, SLC25A26, SLC25A27, SLC25A28, SLC25A29, SLC25A3, SLC25A30, SLC25A31, SLC25A32, SLC25A33, SLC25A34, SLC25A35, SLC25A36, SLC25A37,
SLC25A38, SLC25A39, SLC25A39P2, SLC25A3P1, SLC25A4, SLC25A40, SLC25A42, SLC25A43, SLC25A44, SLC25A45, SLC25A46, SLC25A48, SLC25A48-AS1, SLC25A5, SLC25A5-AS1, SLC25A51, SLC25A51P2, SLC25A51P4, SLC25A52, SLC25A53, SLC25A5P1, SLC25A5P5, SLC25A6, SLC25A6P1, SLC25A6P3,
SLC25A6P6, SLC26A1, SLC26A10P, SLC26A11, SLC26A2, SLC26A3, SLC26A4, SLC26A5, SLC26A6, SLC26A7, SLC26A8, SLC26A9, SLC27A1, SLC27A2, SLC27A3, SLC27A4, SLC27A5, SLC27A6, SLC28A1, SLC28A2, SLC28A2-AS1, SLC28A3, SLC28A3-AS1, SLC29A1, SLC29A2,
SLC29A3, SLC29A4, SLC2A1, SLC2A1-DT, SLC2A10, SLC2A11, SLC2A12, SLC2A13, SLC2A14, SLC2A2, SLC2A3, SLC2A4, SLC2A4RG, SLC2A5, SLC2A6, SLC2A8, SLC2A9, SLC2A9-AS1, SLC2AXP1, SLC30A1, SLC30A10, SLC30A2, SLC30A3, SLC30A4, SLC30A5,
SLC30A6, SLC30A6-DT, SLC30A6P1, SLC30A7, SLC30A8, SLC30A9, SLC31A1, SLC31A2, SLC32A1, SLC33A1, SLC33A2, SLC34A1, SLC34A2, SLC34A3, SLC35A1, SLC35A2, SLC35A3, SLC35A4, SLC35A5, SLC35B1, SLC35B2, SLC35B3, SLC35B4, SLC35C1, SLC35D1,
SLC35D2, SLC35D3, SLC35D4, SLC35E1, SLC35E2B, SLC35E3, SLC35E4, SLC35F1, SLC35F2, SLC35F3, SLC35F4, SLC35F5, SLC35F6, SLC35G1, SLC35G2, SLC35G3, SLC35G4, SLC35G5, SLC35H1, SLC36A1, SLC36A2, SLC36A3, SLC36A4, SLC37A1, SLC37A2,
SLC37A3, SLC37A4, SLC38A1, SLC38A10, SLC38A11, SLC38A12, SLC38A2, SLC38A2-AS1, SLC38A3, SLC38A4, SLC38A4-AS1, SLC38A5, SLC38A6, SLC38A7, SLC38A8, SLC38A9, SLC39A1, SLC39A10, SLC39A11, SLC39A12, SLC39A12-AS1, SLC39A13, SLC39A13-AS1, SLC39A14, SLC39A2,
SLC39A3, SLC39A4, SLC39A5, SLC39A6, SLC39A7, SLC39A8, SLC39A9, SLC3A1, SLC3A2, SLC40A1, SLC41A1, SLC41A2, SLC41A3, SLC41A3-AS1, SLC43A1, SLC43A2, SLC43A3, SLC44A1, SLC44A2, SLC44A3, SLC44A3-AS1, SLC44A4, SLC44A5, SLC45A1, SLC45A2,
SLC45A3, SLC45A4, SLC45A4-AS1, SLC46A1, SLC46A2, SLC46A3, SLC47A1, SLC47A1P1, SLC47A2, SLC48A1, SLC49A3, SLC49A4, SLC4A1, SLC4A10, SLC4A11, SLC4A1AP, SLC4A1APP2, SLC4A2, SLC4A3, SLC4A4, SLC4A5, SLC4A7, SLC4A8, SLC4A8-AS1, SLC4A9,
SLC50A1, SLC51A, SLC51B, SLC52A1, SLC52A2, SLC52A3, SLC5A1, SLC5A10, SLC5A11, SLC5A12, SLC5A2, SLC5A3, SLC5A4-AS1, SLC5A5, SLC5A6, SLC5A8, SLC5A9, SLC60A1, SLC60A2, SLC60A2-DT, SLC60A2P1, SLC61A1, SLC66A1, SLC66A1LP, SLC66A2,
SLC66A2P1, SLC66A3, SLC67A1, SLC67A1-AS, SLC67A2, SLC68A1, SLC6A1, SLC6A1-AS1, SLC6A10P, SLC6A11, SLC6A12, SLC6A12-AS1, SLC6A13, SLC6A14, SLC6A15, SLC6A16, SLC6A17, SLC6A17-AS1, SLC6A19, SLC6A2, SLC6A20, SLC6A3, SLC6A4, SLC6A5, SLC6A6,
SLC6A7, SLC6A8, SLC6A9, SLC71A1, SLC71A2, SLC71A3P, SLC75A1, SLC7A1, SLC7A10, SLC7A11, SLC7A11-AS1, SLC7A13, SLC7A2, SLC7A2-IT1, SLC7A4, SLC7A5, SLC7A5P1, SLC7A6, SLC7A6OS, SLC7A7, SLC7A8, SLC7A9, SLC8A1, SLC8A2, SLC8A3,
SLC8B1, SLC9A1, SLC9A2, SLC9A3, SLC9A3-OT1, SLC9A3P2, SLC9A3P3, SLC9A4, SLC9A5, SLC9A6, SLC9A7, SLC9A7P1, SLC9A8, SLC9A9, SLC9A9-AS1, SLC9B1, SLC9B2, SLC9C1, SLC9C2, SLC9D1, SLCO1A2, SLCO1B3, SLCO1B3-SLCO1B7, SLCO1C1, SLCO2A1,
SLCO2B1, SLCO3A1, SLCO4A1, SLCO4A1-AS1, SLCO4C1, SLCO5A1, SLCO5A1-AS1, SLCO6A1, SLEAR, SLED1, SLF1, SLF2, SLFN11, SLFN12, SLFN12L, SLFN13, SLFN5, SLFNL1, SLFNL1-AS1, SLIRP, SLIRP-OT1, SLIRPP2, SLIT1, SLIT2, SLIT2-IT1,
SLIT3, SLITRK1, SLITRK2, SLITRK3, SLITRK4, SLITRK5, SLITRK6, SLK, SLMAP, SLN, SLPI, SLTM, SLU7, SLURP1, SLX4, SLX4IP, SLX9, SMAD1, SMAD1-AS2, SMAD2, SMAD3, SMAD3-AS1, SMAD4, SMAD5, SMAD5-AS1,
SMAD6, SMAD7, SMAD9, SMAGP, SMAP1, SMAP2, SMARCA1, SMARCA2, SMARCA4, SMARCA5, SMARCAD1, SMARCAD1-DT, SMARCAL1, SMARCB1, SMARCC1, SMARCC2, SMARCD1, SMARCD2, SMARCD3, SMARCE1, SMARCE1P1, SMARCE1P2, SMASR, SMBD1P, SMC1A,
SMC1B, SMC2, SMC3, SMC4, SMC5, SMC6, SMCHD1, SMCO1, SMCO2, SMCO3, SMCO4, SMCR2, SMCR5, SMCR8, SMDT1, SMG1, SMG1P1, SMG1P3, SMG1P5, SMG1P7, SMG5, SMG6, SMG7, SMG7-AS1, SMG8,
SMG9, SMIM1, SMIM10, SMIM10L1, SMIM10L2A, SMIM10L2B, SMIM11P2, SMIM12, SMIM13, SMIM14, SMIM14-DT, SMIM15, SMIM15P2, SMIM17, SMIM18, SMIM19, SMIM2-AS1, SMIM20, SMIM21, SMIM22, SMIM23, SMIM24, SMIM26, SMIM28, SMIM29,
SMIM29-AS1, SMIM3, SMIM30, SMIM31, SMIM32, SMIM35, SMIM36, SMIM43, SMIM45, SMIM47, SMIM5, SMIM7, SMIM9, SMKR1, SMLR1, SMN1, SMN2, SMNDC1, SMNP, SMO, SMOC1, SMOC2, SMOX, SMPD1, SMPD2,
SMPD3, SMPD4, SMPD4BP, SMPD4P1, SMPD4P2, SMPDL3A, SMPDL3B, SMS, SMTN, SMTNL1, SMTNL2, SMU1, SMUG1, SMURF1, SMURF2, SMYD1, SMYD2, SMYD3, SMYD3-AS1, SMYD4, SMYD5, SNAI1, SNAI2, SNAI3, SNAI3-AS1,
SNAP23, SNAP23P1, SNAP25, SNAP25-AS1, SNAP29, SNAP47, SNAP91, SNAPC1, SNAPC2, SNAPC3, SNAPC4, SNAPC5, SNAPC5P1, SNAPIN, SNCA, SNCA-AS1, SNCAIP, SNCAIP-AS2, SNCAIP-AS3, SNCB, SNCG, SND1, SND1-IT1, SNED1, SNF8,
SNHG1, SNHG10, SNHG11, SNHG12, SNHG15, SNHG16, SNHG17, SNHG18, SNHG19, SNHG20, SNHG21, SNHG25, SNHG26, SNHG28, SNHG29, SNHG3, SNHG31, SNHG32, SNHG33, SNHG35, SNHG4, SNHG5, SNHG7, SNHG8, SNIP1,
SNN, SNORA1, SNORA10, SNORA10B, SNORA11B, SNORA11F, SNORA13, SNORA14A, SNORA14B, SNORA15, SNORA16A, SNORA16B, SNORA17A, SNORA17B, SNORA1B, SNORA20, SNORA20B, SNORA21, SNORA21B, SNORA22, SNORA22B, SNORA22C, SNORA23, SNORA24, SNORA24B,
SNORA25, SNORA26, SNORA27, SNORA28, SNORA2B, SNORA2C, SNORA30, SNORA31, SNORA31B, SNORA32, SNORA33, SNORA36A, SNORA36C, SNORA37, SNORA38, SNORA38B, SNORA3A, SNORA3B, SNORA3C, SNORA4, SNORA40B, SNORA40C, SNORA41, SNORA41B, SNORA44,
SNORA46, SNORA48, SNORA49, SNORA50A, SNORA50C, SNORA51, SNORA52, SNORA53, SNORA54, SNORA55, SNORA56, SNORA57, SNORA59A, SNORA5A, SNORA6, SNORA60, SNORA61, SNORA62, SNORA63, SNORA63B, SNORA64, SNORA66, SNORA68, SNORA68B, SNORA69,
SNORA70, SNORA70C, SNORA70F, SNORA70I, SNORA70J, SNORA71A, SNORA71D, SNORA71E, SNORA72, SNORA73, SNORA73A, SNORA73B, SNORA74, SNORA74A, SNORA74B, SNORA74C-1, SNORA74D, SNORA75, SNORA77, SNORA78, SNORA79, SNORA79B, SNORA7A, SNORA7B, SNORA8,
SNORA80B, SNORA80C, SNORA80D, SNORA80E, SNORA81, SNORA84, SNORA9, SNORA9B, SNORC, SNORD100, SNORD101, SNORD102, SNORD104, SNORD105, SNORD105B, SNORD108, SNORD11, SNORD110, SNORD111, SNORD112, SNORD113-1, SNORD113-5, SNORD113-8, SNORD113-9, SNORD114-1,
SNORD114-11, SNORD114-12, SNORD114-13, SNORD114-14, SNORD114-15, SNORD114-16, SNORD114-17, SNORD114-18, SNORD114-2, SNORD114-20, SNORD114-21, SNORD114-22, SNORD114-23, SNORD114-26, SNORD114-27, SNORD114-28, SNORD114-29, SNORD114-31, SNORD115-10, SNORD115-13, SNORD115-14, SNORD115-22, SNORD115-27, SNORD115-3, SNORD115-31,
SNORD115-42, SNORD115-46, SNORD115-7, SNORD115-8, SNORD116-1, SNORD116-11, SNORD116-13, SNORD116-19, SNORD116-4, SNORD116-7, SNORD117, SNORD118, SNORD11B, SNORD12, SNORD121A, SNORD121B, SNORD125, SNORD127, SNORD12B, SNORD12C, SNORD13, SNORD13P3, SNORD14B, SNORD14C, SNORD14D,
SNORD14E, SNORD15A, SNORD16, SNORD17, SNORD18A, SNORD18B, SNORD18C, SNORD19, SNORD19B, SNORD19C, SNORD1A, SNORD1B, SNORD1C, SNORD2, SNORD20, SNORD22, SNORD23, SNORD24, SNORD25, SNORD26, SNORD27, SNORD28B, SNORD30, SNORD32A, SNORD33,
SNORD34, SNORD35A, SNORD35B, SNORD36A, SNORD36B, SNORD36C, SNORD37, SNORD38A, SNORD38B, SNORD38C, SNORD38D, SNORD3E, SNORD3J, SNORD41, SNORD42A, SNORD42B, SNORD43, SNORD45A, SNORD45B, SNORD45C, SNORD46, SNORD48, SNORD49A, SNORD4A, SNORD4B,
SNORD5, SNORD50B, SNORD51, SNORD52, SNORD53, SNORD53B, SNORD54, SNORD55, SNORD56B, SNORD58A, SNORD58B, SNORD59A, SNORD6, SNORD60, SNORD61, SNORD63, SNORD63B, SNORD64, SNORD65, SNORD65B, SNORD65C, SNORD66, SNORD69, SNORD7, SNORD70B,
SNORD71, SNORD72, SNORD73B, SNORD74B, SNORD77B, SNORD8, SNORD83B, SNORD84, SNORD87, SNORD88A, SNORD88B, SNORD88C, SNORD89, SNORD92, SNORD93, SNORD95, SNORD96A, SNORD98, snoZ196, SNPH, SNRK, SNRNP200, SNRNP25, SNRNP27, SNRNP35,
SNRNP40, SNRNP48, SNRNP70, SNRPA, SNRPA1, SNRPA1-DT, SNRPB, SNRPB2, SNRPB2P1, SNRPBP1, SNRPC, SNRPCP10, SNRPD1, SNRPD2, SNRPD3, SNRPE, SNRPF, SNRPF-DT, SNRPG, SNRPGP16, SNRPGP19, SNRPGP8, SNRPN, SNTA1, SNTB1,
SNTB1-AS2, SNTB2, SNTG1, SNTG2, SNTG2-AS1, SNTN, SNU13, SNUPN, SNURF, SNW1, SNX1, SNX10, SNX10-AS1, SNX11, SNX12, SNX13, SNX14, SNX15, SNX16, SNX17, SNX18, SNX18P2, SNX19, SNX2, SNX21,
SNX22, SNX24, SNX25, SNX25P1, SNX27, SNX29, SNX29P2, SNX2P1, SNX2P2, SNX3, SNX30, SNX30-DT, SNX31, SNX32, SNX33, SNX3P1X, SNX4, SNX5, SNX5P1, SNX6, SNX7, SNX8, SNX9, SOAT1, SOAT2,
SOBP, SOCS1, SOCS2, SOCS2-AS1, SOCS3, SOCS3-DT, SOCS4, SOCS5, SOCS5P3, SOCS5P4, SOCS5P5, SOCS6, SOCS7, SOD1, SOD1P1, SOD1P2, SOD1P3, SOD2, SOD2P1, SOD3, SOFU1, SOHLH2, SON, SORBS1, SORBS2,
SORBS2-AS1, SORBS2-AS2, SORBS3, SORCS1, SORCS2, SORCS3, SORD, SORD2P, SORL1, SORL1-AS1, SORT1, SOS1, SOS2, SOST, SOSTDC1, SOWAHA, SOWAHB, SOWAHC, SOWAHCP5, SOX1, SOX1-OT, SOX10, SOX11, SOX12, SOX13,
SOX14, SOX15, SOX17, SOX18, SOX2, SOX2-OT, SOX21, SOX21-AS1, SOX30, SOX5, SOX5-AS1, SOX6, SOX7, SOX7-AS1, SOX8, SOX9, SOX9-AS1, SP1, SP100, SP110, SP140, SP140L, SP2, SP3, SP4,
SP5, SP6, SP7, SP8, SP9, SPA17, SPAAR, SPACA1, SPACA3, SPACA5, SPACA6, SPACA7, SPACA7BP, SPACA9, SPACDR, SPAG1, SPAG16, SPAG17, SPAG4, SPAG5, SPAG6, SPAG7, SPAG8, SPAG9, SPAM1,
SPANXA2, SPANXB1, SPANXN2, SPANXN4, SPARC, SPARCL1, SPART, SPART-AS1, SPAST, SPATA1, SPATA13, SPATA13-AS1, SPATA16, SPATA17, SPATA17-AS1, SPATA18, SPATA2, SPATA20, SPATA21, SPATA22, SPATA24, SPATA2L, SPATA2P1, SPATA3, SPATA3-AS1,
SPATA31A6, SPATA31A7, SPATA31B1P, SPATA31D2P, SPATA31E1, SPATA31G1, SPATA31J1, SPATA32, SPATA33, SPATA4, SPATA41, SPATA42, SPATA46, SPATA6, SPATA6L, SPATA7, SPATA8, SPATA8-AS1, SPATC1, SPATC1L, SPATS1, SPATS2, SPATS2L, SPC24, SPC25,
SPCS1, SPCS2, SPCS2P1, SPCS3, SPCS3-AS1, SPDEF, SPDL1, SPDYA, SPDYC, SPDYE1, SPECC1, SPECC1-DT, SPECC1L, SPECC1L-ADORA2A, SPECC1P2, SPEF1, SPEF2, SPEG, SPEM2, SPEN, SPEN-AS1, SPESP1, SPG11, SPG21, SPHAR,
SPHK1, SPHK2, SPHKAP, SPI1, SPIC, SPICE1, SPICP4, SPIDR, SPIN1, SPIN2A, SPIN2B, SPIN2P1, SPIN3, SPIN4, SPINDOC, SPINK1, SPINK13, SPINK2, SPINK4, SPINK5, SPINK7, SPINK8, SPINK9, SPINT1, SPINT1-AS1,
SPINT2, SPINT3, SPINT4, SPIRE1, SPIRE2, SPMAP2, SPMAP2L, SPMIP10, SPMIP11, SPMIP2, SPMIP3, SPMIP3P1, SPMIP4, SPMIP5, SPMIP6, SPMIP7, SPMIP8, SPMIP9, SPN, SPNS1, SPNS2, SPNS3, SPO11, SPOCD1, SPOCK1,
SPOCK2, SPOCK3, SPON1, SPON2, SPOP, SPOPL, SPOUT1, SPP1, SPP2, SPPL2A, SPPL2B, SPPL3, SPR, SPRED1, SPRED2, SPRED3, SPRING1, SPRING1P3, SPRR1A, SPRR1B, SPRR2A, SPRR2B, SPRR2D, SPRR3, SPRR4,
SPRR5, SPRTN, SPRY1, SPRY2, SPRY3, SPRY4, SPRYD3, SPRYD4, SPRYD7, SPSB1, SPSB3, SPSB4, SPTA1, SPTAN1, SPTB, SPTBN1, SPTBN2, SPTBN4, SPTBN5, SPTLC1, SPTLC1P1, SPTLC1P3, SPTLC1P4, SPTLC2, SPTLC3,
SPTSSA, SPTSSB, SPTY2D1, SPX, SPZ1, SQLE, SQLE-DT, SQOR, SQSTM1, SQSTM1P1, SRA1, SRARP, SRBD1, SRC, SRCAP, SRCAP-AS1, SRCIN1, SRD5A1, SRD5A2, SRD5A2P1, SRD5A3, SRD5A3-AS1, SREBF1, SREBF2, SREK1,
SREK1IP1, SRF, SRFBP1, SRGAP1, SRGAP2, SRGAP2B, SRGAP2C, SRGAP3, SRGAP3-AS3, SRGAP3-AS4, SRGN, SRI, SRL, SRM, SRMS, SRP14, SRP14-DT, SRP14P3, SRP14P5, SRP19, SRP54, SRP68, SRP68P1, SRP72, SRP72P1,
SRP72P2, SRP9, SRPK1, SRPK2, SRPK2P1, SRPK3, SRPRA, SRPRB, SRPX, SRPX2, SRR, SRRD, SRRM1, SRRM1P1, SRRM2, SRRM2-AS1, SRRM3, SRRM4, SRRM5, SRRT, SRSF1, SRSF10, SRSF11, SRSF12, SRSF2,
SRSF3, SRSF4, SRSF5, SRSF6, SRSF7, SRSF8, SRSF8CP, SRSF9, SRXN1, SS18, SS18L1, SS18L2, SSB, SSBL5P, SSBL6P, SSBP1, SSBP2, SSBP3, SSBP3P4, SSBP3P5, SSBP3P6, SSBP4, SSC4D, SSH1, SSH2,
SSH3, SSNA1, SSPN, SSPN-AS1, SSPOP, SSR1, SSR1P1, SSR2, SSR3, SSR4, SSR4P1, SSRP1, SSTR1, SSTR2, SSTR4, SSTR5, SSTR5-AS1, SSU72, SSU72-AS1, SSU72L6, SSU72P1, SSUH2, SSX1, SSX13P, SSX18P,
SSX2IP, SSX3, SSX5, SSX9P, ST13, ST13P12, ST13P15, ST13P19, ST13P20, ST13P4, ST13P9, ST14, ST18, ST18-AS3, ST20, ST20-MTHFS, ST3GAL1, ST3GAL2, ST3GAL3, ST3GAL4, ST3GAL5, ST3GAL6, ST6GAL1, ST6GAL2, ST6GALNAC1,
ST6GALNAC2, ST6GALNAC2P1, ST6GALNAC3, ST6GALNAC4, ST6GALNAC5, ST6GALNAC6, ST6GALNAC6-1, ST7-AS1, ST7-AS2, ST7-OT4, ST7L, ST8SIA1, ST8SIA2, ST8SIA3, ST8SIA4, ST8SIA5, ST8SIA5-DT, ST8SIA6, ST8SIA6-AS1, STAB1, STAB2, STAC, STAC2, STAG1, STAG1-DT,
STAG2, STAG3, STAG3L3, STAG3L4, STAG3L5P, STAM, STAM-DT, STAM2, STAMBP, STAMBPL1, STAP1, STAP2, STAR, STARD10, STARD13, STARD13-AS, STARD3, STARD3NL, STARD4, STARD4-AS1, STARD5, STARD6, STARD7, STARD8, STARD9,
STAT1, STAT2, STAT3, STAT4, STAT4-AS1, STAT5A, STAT5B, STAT6, STATH, STAU1, STAU2, STAU2-AS1, STBD1, STBD1P1, STC1, STC2, STEAP1, STEAP1B-AS1, STEAP2, STEAP2-AS1, STEAP3, STEAP3-AS1, STEAP4, STEEP1, STIL,
STIM1, STIM1-AS1, STIM2, STIM2-AS1, STIMATE, STIMATE-MUSTN1, STING1, STIP1, STK10, STK11, STK11IP, STK16, STK17A, STK17B, STK24, STK25, STK26, STK3, STK31, STK32A, STK32B, STK32C, STK33, STK33P1, STK35,
STK36, STK38, STK38L, STK39, STK4, STK4-DT, STK40, STKLD1, STMN1, STMN2, STMN3, STMND1, STMP1, STN1, STOM, STOML1, STOML2, STOML3, STON1, STON1-GTF2A1L, STON2, STOX1, STOX2, STPG1, STPG2,
STPG3, STPG4, STRA6, STRADA, STRADB, STRAP, STRBP, STRC, STRIP1, STRIP2, STRN, STRN3, STRN4, STS, STT3A, STT3A-AS1, STT3B, STUB1, STUB1-DT, STUM, STX10, STX11, STX12, STX16, STX16-NPEPL1,
STX17, STX18, STX18-AS1, STX18-IT1, STX18P1, STX19, STX1A, STX1B, STX2, STX3, STX4, STX5, STX5-DT, STX6, STX7, STX8, STXBP1, STXBP2, STXBP3, STXBP4, STXBP5, STXBP5-AS1, STXBP5L, STXBP6, STYK1,
STYX, STYXL1, STYXL2, SUB1, SUCLA2, SUCLA2-AS1, SUCLG1, SUCLG2, SUCLG2-DT, SUCNR1, SUCO, SUDS3, SUFU, SUGCT, SUGCT-AS1, SUGP1, SUGP2, SUGT1, SUGT1-DT, SUGT1P1, SUGT1P2, SUGT1P3, SUGT1P4-STRA6LP, SUGT1P4-STRA6LP-CCDC180, SULF1,
SULF2, SULT1A1, SULT1A2, SULT1B1, SULT1C2, SULT1C2P2, SULT1C4, SULT1C5P, SULT1E1, SULT2A1, SULT2B1, SULT4A1, SULT6B1, SUMF2, SUMO1, SUMO2, SUMO2P13, SUMO2P14, SUMO2P16, SUMO2P19, SUMO3, SUMO4, SUN1, SUN2, SUN3,
SUN5, SUOX, SUPT16H, SUPT16HP1, SUPT20H, SUPT20HL1, SUPT20HL2, SUPT3H, SUPT4H1, SUPT5H, SUPT6H, SUPT7L, SUPV3L1, SURF1, SURF2, SURF4, SURF6, SUSD1, SUSD2, SUSD3, SUSD4, SUSD5, SUSD6, SUV39H1, SUV39H2,
SUZ12, SV2A, SV2B, SV2C, SVBP, SVEP1, SVIL, SVIL-AS1, SVIP, SVOP, SVOPL, SWAP70, SWI5, SWSAP1, SWT1, SYAP1, SYBU, SYCE1, SYCE1L, SYCE2, SYCE3, SYCN, SYCP1, SYCP2, SYCP2L,
SYCP3, SYDE1, SYDE2, SYF2, SYF2P2, SYK, SYMPK, SYN1, SYN2, SYN3, SYNAGE, SYNC, SYNCRIP, SYNCRIPP1, SYNDIG1, SYNDIG1L, SYNE1, SYNE1-AS1, SYNE2, SYNE3, SYNE3-AS1, SYNE4, SYNGAP1, SYNGR1, SYNGR2,
SYNGR3, SYNGR4, SYNJ1, SYNJ2, SYNJ2-IT1, SYNJ2BP, SYNJ2BP-COX16, SYNM, SYNPO, SYNPO2, SYNPO2L, SYNPO2L-AS1, SYNPR, SYNPR-AS1, SYNRG, SYP, SYPL1, SYPL1P1, SYPL1P2, SYPL2, SYS1, SYS1-DBNDD2, SYSRN, SYT1, SYT10,
SYT11, SYT12, SYT13, SYT14, SYT15, SYT15B, SYT16, SYT17, SYT2, SYT3, SYT4, SYT5, SYT6, SYT7, SYT8, SYT9, SYT9-AS1, SYTL1, SYTL2, SYTL3, SYTL4, SYTL5, SYVN1, SZRD1, SZT2,
TAAR1, TAAR2, TAAR3P, TAAR5, TAAR6, TAAR7P, TAAR8, TAB1, TAB2, TAB3, TAC1, TAC3, TACC1, TACC2, TACC3, TACO1, TACR1, TACR1-AS1, TACR2, TACR3, TACSTD2, TADA1, TADA2A, TADA2B, TADA3,
TAF1, TAF10, TAF11, TAF12, TAF13, TAF13P2, TAF15, TAF1A, TAF1A-AS1, TAF1B, TAF1C, TAF1D, TAF1L, TAF2, TAF3, TAF4, TAF4B, TAF5, TAF5L, TAF6, TAF6L, TAF7, TAF7L, TAF8, TAF9,
TAF9B, TAF9BP2, TAFA1, TAFA2, TAFA3, TAFA4, TAFA5, TAFA5-AS1, TAFAZZIN, TAGAP, TAGAP-AS1, TAGLN, TAGLN2, TAGLN3, TAL1, TAL2, TALDO1, TAMALIN, TAMM41, TANAR, TANC1, TANC2, TANGO2, TANGO6, TANK,
TAOK1, TAOK2, TAOK3, TAP1, TAP2, TAPBP, TAPBPL, TAPT1, TAPT1-AS1, TARBP1, TARBP2, TARDBP, TARDBPP2, TARID, TARM1, TARS1, TARS2, TARS2P1, TARS3, TAS1R1, TAS1R2, TAS1R3, TAS2R1, TAS2R10, TAS2R12P,
TAS2R13, TAS2R15P, TAS2R18P, TAS2R19, TAS2R2, TAS2R3, TAS2R30, TAS2R38, TAS2R40, TAS2R41, TAS2R42, TAS2R43, TAS2R5, TAS2R62P, TAS2R63P, TAS2R64P, TAS2R6P, TAS2R7, TAS2R9, TASL, TASOR, TASOR2, TASP1, TAT, TAT-AS1,
TATDN1, TATDN1P1, TATDN2, TATDN2P1, TATDN3, TAX1BP1, TAX1BP1-AS1, TAX1BP3, TBC1D1, TBC1D10A, TBC1D10B, TBC1D10C, TBC1D12, TBC1D13, TBC1D14, TBC1D15, TBC1D16, TBC1D17, TBC1D19, TBC1D2, TBC1D20, TBC1D22A, TBC1D22B, TBC1D23, TBC1D24,
TBC1D25, TBC1D26, TBC1D28, TBC1D2B, TBC1D30, TBC1D31, TBC1D32, TBC1D3H, TBC1D3JP, TBC1D3P1, TBC1D3P1-DHX40P1, TBC1D3P2, TBC1D3P5, TBC1D3P7, TBC1D4, TBC1D5, TBC1D8, TBC1D8-AS1, TBC1D8B, TBC1D9, TBC1D9-AS1, TBC1D9B, TBCA, TBCB, TBCC,
TBCCD1, TBCD, TBCEL, TBCK, TBILA, TBK1, TBKBP1, TBL1X, TBL1XR1, TBL1Y, TBL2, TBL3, TBP, TBPL1, TBPL2, TBR1, TBX1, TBX10, TBX15, TBX18, TBX18-AS1, TBX19, TBX2, TBX20, TBX21,
TBX22, TBX3, TBX4, TBX5, TBX5-AS1, TBX6, TBXA2R, TBXAS1, TBXT, TC2N, TCAF1, TCAIM, TCAM1P, TCAP, TCEA1, TCEA1P4, TCEA2, TCEA3, TCEAL1, TCEAL2, TCEAL3, TCEAL4, TCEAL5, TCEAL7, TCEAL8,
TCEAL8P1, TCEAL9, TCEANC, TCEANC2, TCERG1, TCERG1L, TCF12, TCF15, TCF19, TCF20, TCF21, TCF24, TCF25, TCF3, TCF4, TCF4-AS1, TCF7, TCF7L1, TCF7L1-IT1, TCF7L2, TCFL5, TCHH, TCHHL1, TCHP, TCIM,
TCIRG1, TCL1A, TCL1B, TCN1, TCN2, TCOF1, TCP1, TCP10L, TCP10L3, TCP11, TCP11L1, TCP11L2, TCP11X3P, TCP1P2, TCP1P3, TCTA, TCTN1, TCTN2, TCTN3, TDG, TDH, TDH-AS1, TDO2, TDP1, TDP2,
TDRD1, TDRD10, TDRD12, TDRD15, TDRD3, TDRD5, TDRD6, TDRD6-AS1, TDRD7, TDRD9, TDRG1, TDRKH, TDRKH-AS1, TDRP, TEAD1, TEAD1-AS1, TEAD2, TEAD3, TEAD4, TEC, TECPR1, TECPR2, TECR, TECRL, TECRP2,
TECTA, TEDC1, TEDC2, TEDC2-AS1, TEDDM1, TEF, TEFM, TEK, TEKT1, TEKT2, TEKT3, TEKT4, TEKT4P2, TEKT4P3, TEKT5, TEKTIP1, TELO2, Telomerase-vert, TEMN3-AS1, TEN1, TEN1-CDK3, TENM2, TENM3, TENM4, TENM4-AS1,
TENT2, TENT4A, TENT4B, TENT5A, TENT5B, TENT5C, TENT5C-DT, TENT5D, TEP1, TEPSIN, TERB1, TERC, TERF1, TERF1P7, TERF2, TERLR1, TERT, TES, TESC, TESK1, TESK2, TESMIN, TESPA1, TET1, TET2,
TET3, TEX10, TEX101, TEX12, TEX13B, TEX13C, TEX13D, TEX14, TEX14BP, TEX15, TEX19, TEX2, TEX22, TEX26, TEX26-AS1, TEX26-AS2, TEX261, TEX264, TEX28, TEX29, TEX30, TEX35, TEX36, TEX36-AS1, TEX38,
TEX41, TEX44, TEX46, TEX47, TEX48, TEX50, TEX52, TEX53, TEX54, TEX55, TEX56P, TEX9, TF, TFAM, TFAP2A, TFAP2B, TFAP2C, TFAP2E, TFAP2E-AS1, TFAP4, TFB1M, TFB2M, TFB2MP1, TFCP2, TFCP2L1,
TFDP1, TFDP2, TFDP3, TFE3, TFEB, TFEC, TFF1, TFF2, TFF3, TFG, TFGP1, TFIP11, TFIP11-DT, TFPI, TFPI2, TFPT, TFR2, TFRC, TG, TGDS, TGFA, TGFA-IT1, TGFB1, TGFB1I1, TGFB2,
TGFB2-OT1, TGFB3, TGFBI, TGFBR1, TGFBR2, TGFBR3, TGFBR3L, TGFBRAP1, TGIF1, TGIF2, TGIF2-RAB5IF, TGILR, TGM1, TGM2, TGM3, TGM4, TGM5, TGM7, TGOLN2, TGS1, TH, TH2LCRR, THADA, THAP1, THAP10,
THAP11, THAP12, THAP12P3, THAP12P5, THAP12P8, THAP2, THAP3, THAP3P1, THAP4, THAP5, THAP6, THAP7, THAP7-AS1, THAP8, THAP9, THAP9-AS1, THBD, THBS1, THBS2, THBS3, THBS3-AS1, THBS4, THBS4-AS1, THEM4, THEM5,
THEM6, THEMIS, THEMIS2, THG1L, THNSL1, THNSL2, THOC1, THOC2, THOC3, THOC5, THOC6, THOC7, THOC7-AS1, THOP1, THPO, THRA, THRAP3, THRAP3P1, THRB, THRIL, THRSP, THSD1, THSD4, THSD4-AS1, THSD7A,
THSD7B, THTPA, THUMPD1, THUMPD2, THUMPD3, THUMPD3-AS1, THY1, THYN1, TIA1, TIAF1, TIAL1, TIAL1P1, TIALD, TIAM1, TIAM1-AS1, TIAM2, TICAM1, TICAM2, TICRR, TIE1, TIFA, TIFAB-AS1, TIGAR, TIGD1, TIGD2,
TIGD3, TIGD4, TIGD5, TIGD6, TIGD7, TIGIT, TILRLS, TIMCC, TIMD4, TIMELESS, TIMM10, TIMM10B, TIMM13, TIMM17A, TIMM17B, TIMM21, TIMM22, TIMM23, TIMM23B, TIMM29, TIMM44, TIMM50, TIMM8A, TIMM8B, TIMM9,
TIMMDC1, TIMP1, TIMP2, TIMP3, TIMP4, TINAG, TINAGL1, TINCR, TINF2, TIPARP, TIPE1, TIPE2, TIPE3, TIPIN, TIPRL, TIRAP, TIRAP-AS1, TJAP1, TJP1, TJP2, TJP3, TK1, TK2, TKFC, TKT,
TKTL1, TKTL2, TLCD1, TLCD2, TLCD3A, TLCD3B, TLCD4, TLCD4-RWDD3, TLCD5, TLDC2, TLE1, TLE1-DT, TLE2, TLE3, TLE4, TLE5, TLE6, TLE7, TLK1, TLK2, TLK2P1, TLL1, TLL2, TLN1, TLN2,
TLN2-AS2, TLNRD1, TLR1, TLR10, TLR2, TLR3, TLR4, TLR5, TLR6, TLR7, TLR8, TLR9, TLX1, TLX1NB, TLX2, TLX3, TM2D1, TM2D2, TM2D3, TM4SF1, TM4SF1-AS1, TM4SF18, TM4SF18-AS1, TM4SF19, TM4SF19-AS1,
TM4SF20, TM4SF4, TM4SF5, TM6SF1, TM6SF2, TM7SF2, TM7SF3, TM9SF1, TM9SF2, TM9SF3, TM9SF4, TMA16, TMA7, TMA7B, TMBIM1, TMBIM4, TMBIM6, TMC1, TMC2, TMC4, TMC5, TMC5-AS1, TMC6, TMC7, TMC8,
TMCC1, TMCC1-DT, TMCC2, TMCC3, TMCO1, TMCO2, TMCO4, TMCO5A, TMCO6, TMED1, TMED10, TMED2, TMED3, TMED4, TMED5, TMED6, TMED7, TMED7-TICAM2, TMED8, TMED9, TMEFF1, TMEFF2, TMEM100, TMEM101, TMEM102,
TMEM105, TMEM106A, TMEM106B, TMEM106C, TMEM107, TMEM108, TMEM109, TMEM109-DT, TMEM11, TMEM11-DT, TMEM114, TMEM115, TMEM116, TMEM117, TMEM120A, TMEM120B, TMEM121, TMEM121B, TMEM123, TMEM123-DT, TMEM125, TMEM126A, TMEM126B, TMEM127, TMEM128,
TMEM129, TMEM130, TMEM131, TMEM131L, TMEM132A, TMEM132B, TMEM132C, TMEM132D, TMEM132D-AS1, TMEM132D-AS2, TMEM132E, TMEM132E-DT, TMEM134, TMEM135, TMEM138, TMEM139, TMEM140, TMEM141, TMEM143, TMEM144, TMEM145, TMEM147, TMEM147-AS1, TMEM14A, TMEM14B,
TMEM14B-DT, TMEM14C, TMEM14EP, TMEM150A, TMEM150B, TMEM150C, TMEM151A, TMEM151B, TMEM154, TMEM156, TMEM158, TMEM160, TMEM161A, TMEM161B, TMEM161B-DT, TMEM163, TMEM164, TMEM165, TMEM167A, TMEM167B, TMEM167B-DT, TMEM168, TMEM169, TMEM17, TMEM170A,
TMEM170B, TMEM171, TMEM174, TMEM175, TMEM176A, TMEM176B, TMEM177, TMEM178A, TMEM178B, TMEM179, TMEM179B, TMEM18, TMEM18-DT, TMEM181, TMEM182, TMEM183A, TMEM183AP1, TMEM183AP2, TMEM183AP6, TMEM183BP, TMEM184A, TMEM184B, TMEM184C, TMEM185A, TMEM185B

Factor: FOXA1 (forkhead box A1)
